ATP:ATP adenylyltransferase activity
Schizosaccharomyces pombe, Gene Ontology annotations

Catalysis of the reaction: 2 ATP + H+ = diphosphate + P(1),P(4)-bis(5'-adenosyl)tetraphosphate.

Identifier: GO:0141192
Parent terms: is a adenylyltransferase activity
Aspect: molecular function
Evidence codes: IEA electronic annotation; ISS sequence or structural similarity

Genes annotated directly (1):
- grs1 (glycine--tRNA (Gly) ligase Grs1): enables, ISS; IEA
